Organism: Caenorhabditis elegans
Source: Alliance of Genome Resources disease annotations
Evidence codes: IEA electronic annotation

Associated genes (2):
- pyk-1 (Pyruvate kinase): implicated via orthology, IEA based on PKLR (Hsa), Pklr (Mmu)
- pyk-2 (Pyruvate kinase): implicated via orthology, IEA based on Pklr (Mmu)

Disease: congenital nonspherocytic hemolytic anemia 2
A congenital nonspherocytic hemolytic anemia that has material basis in homozygous or compound heterozygous mutation in the PKLR gene on chromosome 1q22.
Identifier: DOID:0111077
Synonyms: CNSHA2; hemolytic anemia due to red cell pyruvate kinase deficiency; PK deficiency; pyruvate kinase deficiency; pyruvate kinase deficiency of erythrocyte; pyruvate kinase deficiency of red cells
Parent terms: is a autosomal recessive disease; is a congenital nonspherocytic hemolytic anemia; is a Pyruvate Metabolism, Inborn Errors
